Organism: Homo sapiens
Source: Harmonizome dataset COMPARTMENTS Curated Protein Localization Evidence Scores
Set type: cellular component
Association: protein-cellular component associations by integrating evidence from manual literature curation
Measurement: association by literature curation

Genes (11):
- ZPBP (zona pellucida binding protein)
- CCT5 (chaperonin containing TCP1 subunit 5)
- CCT4 (chaperonin containing TCP1 subunit 4)
- CCT7 (chaperonin containing TCP1 subunit 7)
- CCT3 (chaperonin containing TCP1 subunit 3)
- CCT2 (chaperonin containing TCP1 subunit 2)
- CCT8 (chaperonin containing TCP1 subunit 8)
- CCT6A (chaperonin containing TCP1 subunit 6A)
- ZPBP2 (zona pellucida binding protein 2)
- HSPA1L (heat shock protein family A (Hsp70) member 1 like)
- SNORA29 (small nucleolar RNA, H/ACA box 29)

Gene set: zona pellucida receptor complex
A multisubunit complex comprising the chaperonin-containing T-complex and several other components involved in mediating sperm-oocyte Interaction. (Gene Ontology, GO_0002199)
